Organism: Mus musculus
Source: miEAA, miRTarBase mature

microRNAs (1):
- mmu-miR-125b-5p

microRNA set: Suv39h1
